Organism: Homo sapiens
Source: DIANA-TarBase v9

Targets supported by HITS-CLIP (50):
- ARMC8 (armadillo repeat containing 8)
- BBX (BBX high mobility group box domain containing)
- CCT5 (chaperonin containing TCP1 subunit 5)
- CEMIP2 (cell migration inducing hyaluronidase 2)
- CTDSPL2 (CTD small phosphatase like 2)
- DHCR24 (24-dehydrocholesterol reductase)
- DHX15 (DEAH-box helicase 15)
- DKK1 (dickkopf Wnt signaling pathway inhibitor 1)
- EFEMP1 (EGF-like fibulin extracellular matrix protein 1)
- ENSG00000284946
- ENSG00000289517
- FBN2 (fibrillin 2)
- FEM1C (fem-1 homolog C)
- FLVCR1 (FLVCR choline and heme transporter 1)
- HNRNPM (heterogeneous nuclear ribonucleoprotein M)
- IQGAP1 (IQ motif containing GTPase activating protein 1)
- ITGB8 (integrin subunit beta 8)
- LGR4 (leucine rich repeat containing G protein-coupled receptor 4)
- LPCAT1 (lysophosphatidylcholine acyltransferase 1)
- MAP3K4 (mitogen-activated protein kinase kinase kinase 4)
- MT-ND5 (mitochondrially encoded NADH dehydrogenase 5)
- N4BP3 (NEDD4 binding protein 3)
- NAA38 (N-alpha-acetyltransferase 38, NatC auxiliary subunit)
- NR3C1 (nuclear receptor subfamily 3 group C member 1)
- NRAS (NRAS proto-oncogene, GTPase)
- NTN4 (netrin 4)
- NUP98 (nucleoporin 98 and 96 precursor)
- PABIR2 (PABIR family member 2)
- PCNP (PEST proteolytic signal containing nuclear protein)
- PIGK (phosphatidylinositol glycan anchor biosynthesis class K)
- PITPNB (phosphatidylinositol transfer protein beta)
- POLDIP3 (DNA polymerase delta interacting protein 3)
- PPP1R9A (protein phosphatase 1 regulatory subunit 9A)
- PPTC7 (protein phosphatase targeting COQ7)
- PRC1 (protein regulator of cytokinesis 1)
- PSMB3 (proteasome 20S subunit beta 3)
- RBFA (ribosome binding factor A)
- RBM26 (RNA binding motif protein 26)
- RIC1 (RIC1 partner of RAB6A GEF complex)
- RNF4 (ring finger protein 4)
- SEL1L (SEL1L adaptor subunit of SYVN1 ubiquitin ligase)
- SLC7A2 (solute carrier family 7 member 2)
- SSH2 (slingshot protein phosphatase 2)
- TRIM24 (tripartite motif containing 24)
- TRIP12 (thyroid hormone receptor interactor 12)
- TTC28 (tetratricopeptide repeat domain 28)
- TXNDC15 (thioredoxin domain containing 15)
- UGCG (UDP-glucose ceramide glucosyltransferase)
- YWHAG (tyrosine 3-monooxygenase/tryptophan 5-monooxygenase activation protein gamma)
- ZBTB10 (zinc finger and BTB domain containing 10)

Targets supported by HITS-CLIP, PAR-CLIP (2):
BCOR, BTBD7

Targets supported by Luciferase Reporter Assay (1):
- CDKN1A (cyclin dependent kinase inhibitor 1A)

Targets supported by PAR-CLIP (49):
- AKAP5 (A-kinase anchoring protein 5)
- ASH1L (ASH1 like histone lysine methyltransferase)
- ATP6V0E1 (ATPase H+ transporting V0 subunit e1)
- ATXN1 (ataxin 1)
- BLTP1 (bridge-like lipid transfer protein family member 1)
- BPTF (bromodomain PHD finger transcription factor)
- DAZAP2 (DAZ associated protein 2)
- ELK4 (ETS transcription factor ELK4)
- ERBB3 (erb-b2 receptor tyrosine kinase 3)
- GATA6 (GATA binding protein 6)
- GID4 (GID complex subunit 4 homolog)
- GIGYF1 (GRB10 interacting GYF protein 1)
- H2AC11 (H2A clustered histone 11)
- HOXA13 (homeobox A13)
- HYCC2 (hyccin PI4KA lipid kinase complex subunit 2)
- JUN (Jun proto-oncogene, AP-1 transcription factor subunit)
- KLHL15 (kelch like family member 15)
- KRAS (KRas proto-oncogene, GTPase)
- LCOR (ligand dependent nuclear receptor corepressor)
- LTV1 (LTV1 ribosome biogenesis factor)
- MED31 (mediator complex subunit 31)
- MT-ND4 (mitochondrially encoded NADH dehydrogenase 4)
- MYH11 (myosin heavy chain 11)
- NR2F2 (nuclear receptor subfamily 2 group F member 2)
- NTMT1 (N-terminal Xaa-Pro-Lys N-methyltransferase 1)
- PDZD8 (PDZ domain containing 8)
- PHF12 (PHD finger protein 12)
- PITX1 (paired like homeodomain 1)
- PLEKHB2 (pleckstrin homology domain containing B2)
- POU2F1 (POU class 2 homeobox 1)
- PPP1R13B (protein phosphatase 1 regulatory subunit 13B)
- PPP1R9B (protein phosphatase 1 regulatory subunit 9B)
- PSMD14 (proteasome 26S subunit, non-ATPase 14)
- RBM12B (RNA binding motif protein 12B)
- RPL32 (ribosomal protein L32)
- SHLD3 (shieldin complex subunit 3)
- SIRT1 (sirtuin 1)
- SOX4 (SRY-box transcription factor 4)
- SPC25 (SPC25 component of NDC80 kinetochore complex)
- TERF2IP (TERF2 interacting protein)
- TIMP3 (TIMP metallopeptidase inhibitor 3)
- TMPO (thymopoietin)
- USP12 (ubiquitin specific peptidase 12)
- YTHDC2 (YTH N6-methyladenosine RNA binding protein C2)
- ZBTB21 (zinc finger and BTB domain containing 21)
- ZBTB7B (zinc finger and BTB domain containing 7B)
- ZKSCAN1 (zinc finger with KRAB and SCAN domains 1)
- ZNF107 (zinc finger protein 107)
- ZNF800 (zinc finger protein 800)

microRNA: hsa-miR-519e-3p
